Organism: Homo sapiens
Source: Harmonizome dataset WikiPathways Pathways
Set type: pathway

Genes (11):
- B3GALT1 (beta-1,3-galactosyltransferase 1)
- B3GALT4 (beta-1,3-galactosyltransferase 4)
- B4GALNT1 (beta-1,4-N-acetyl-galactosaminyltransferase 1)
- FUT1 (fucosyltransferase 1 (H blood group))
- SLC33A1 (solute carrier family 33 member 1)
- ST3GAL1 (ST3 beta-galactoside alpha-2,3-sialyltransferase 1)
- ST3GAL2 (ST3 beta-galactoside alpha-2,3-sialyltransferase 2)
- ST3GAL5 (ST3 beta-galactoside alpha-2,3-sialyltransferase 5)
- ST6GALNAC6 (ST6 N-acetylgalactosaminide alpha-2,6-sialyltransferase 6)
- ST8SIA1 (ST8 alpha-N-acetyl-neuraminide alpha-2,8-sialyltransferase 1)
- ST8SIA5 (ST8 alpha-N-acetyl-neuraminide alpha-2,8-sialyltransferase 5)

Gene list: Ganglio Sphingolipid Metabolism(Homo sapiens)
Link: http://www.wikipathways.org/instance/WP1423_r79812
